# hydrolase activity, acting on acid anhydrides, catalyzing transmembrane movement of substances (GO:0016820)

Organism: Caenorhabditis elegans
Source: WormEnrichr library GO Molecular Function 2018
Set type: genes annotated to a Gene Ontology molecular function

Genes (40):
abt-1, haf-4, pgp-3, haf-2, ced-7, pgp-4, haf-7, mrp-4, wht-2, haf-3, mrp-8, haf-1, wht-4, abt-4, mrp-1, mrp-6, abcx-1, mrp-7, haf-6, pgp-12, wht-6, abt-6, wht-8, abt-2, haf-9,
mrp-3, wht-1, pgp-14, wht-3, pgp-11, wht-7, cft-1, haf-8, abt-5, pgp-10, pgp-13, wht-5, mrp-2, abch-1, mrp-5
